# Oligodendrocyte, Cerebellum, Medulloblastoma

Organism: Mus musculus
Source: CellMarker 2.0
Tissue: Cerebellum
Condition: Medulloblastoma

Marker genes (3):
- Apc (APC, WNT signaling pathway regulator): reported as CC1; experiment (PMID 31474569)
- Lhfpl3 (lipoma HMGIC fusion partner-like 3): experiment (PMID 31474569)
- Olig1 (oligodendrocyte transcription factor 1): experiment (PMID 31474569)

Cell Ontology: CL:0000128
Papers: Single-cell Transcriptomics in Medulloblastoma Reveals Tumor-Initiating Progenitors and Oncogenic Cascades during Tumorigenesis and Relapse. Cancer cell 2019 (PMID 31474569)
